Organism: Homo sapiens
Source: Enrichr library GWAS Catalog 2025
Set type: genes mapped to variants associated with a trait
Resource: https://www.ebi.ac.uk/gwas

Genes (10):
- SPATA31D1 (SPATA31 subfamily D member 1)
- HIVEP3 (HIVEP zinc finger 3)
- CTSF (cathepsin F)
- GRM7 (glutamate metabotropic receptor 7)
- AZIN1 (antizyme inhibitor 1)
- RPA1 (replication protein A1)
- ATIC (5-aminoimidazole-4-carboxamide ribonucleotide formyltransferase/IMP cyclohydrolase)
- CSMD3 (CUB and Sushi multiple domains 3)
- ATG10 (autophagy related 10)
- ELAPOR1 (endosome-lysosome associated apoptosis and autophagy regulator 1)

Set: AIRWAY IMAGING PHENOTYPES
